# cellular response to caffeine (GO:0071313)

Organism: Rattus norvegicus
Source: miEAA, GO Annotations indirect mature

microRNAs (1):
rno-miR-1-3p
